Relations of Homo sapiens CRKL in MSigDB transcription factor motif sets, through Pathway Commons

CRKL has its expression controlled by LEF1; RFX1; YY1.